Organism: Homo sapiens
Source: miEAA, miRWalk GO mature

microRNAs (8):
- hsa-miR-181b-5p
- hsa-miR-20a-5p
- hsa-miR-221-3p
- hsa-miR-23b-3p
- hsa-miR-24-3p
- hsa-miR-31-5p
- hsa-miR-324-5p
- hsa-miR-92a-3p

microRNA set: GO0031428 box c d snornp complex
